Organism: Rattus norvegicus
Source: Rat Genome Database, Mammalian Phenotype annotations

Genes whose perturbation gives this phenotype (2):
- Pax6 (paired box 6): PMID:21203536
- Slc6a4 (solute carrier family 6 member 4): PMID:19246633

Phenotype: decreased serotonin level
reduction in the amount of biochemical messenger and regulator, found in the CNS, gastrointestinal tract, and produced by platelets that mediates neurotransmission, gastrointestinal motility, hemostasis, and cardiovascular integrity
Identifier: MP:0010070
Synonyms: decreased 5-HT level; decreased 5-hydroxytryptamine level; decreased enteramine level; decreased hippophaine level; decreased hydroxytryptamine level; reduced serotonin concentration
Parent terms: is a abnormal serotonin level; is a decreased hormone level
